Phenotype: utilization of carbon source: decreased ((R)-lactate)
Species: Saccharomyces cerevisiae S288C
Database: Saccharomyces Genome Database phenotype annotations
Parent terms: is a utilization of carbon source: decreased

Genes whose perturbation gives this phenotype (1):
- PET9 (ADP/ATP carrier protein PET9): null, homozygous diploid PMID:4232013
